developmental and epileptic encephalopathy 55
Xenopus laevis, Alliance of Genome Resources disease annotations

A developmental and epileptic encephalopathy characterized by onset in the first weeks or months of life of refractory seizures, profoundly impaired intellectual development, absent speech, spastic quadriplegia, and dyskinetic movements that has material basis in homozygous or compound heterozygous mutation in the PIGP gene on chromosome 21q22.

Identifier: DOID:0080283
Synonyms: DEE55; early infantile epileptic encephalopathy 55; EIEE55; glycosylphosphatidylinositol biosynthesis defect 14; GPIBD14; PIGP-related condition
Parent terms: is a early infantile epileptic encephalopathy; is a autosomal recessive disease; is a developmental and epileptic encephalopathy; is a Glycosylphosphatidylinositol Deficiency
Evidence codes: IEA electronic annotation

Associated genes (1):
- pigp.L (phosphatidylinositol glycan anchor biosynthesis class P L homeolog): implicated via orthology, IEA based on PIGP (Hsa)
